Organism: Homo sapiens
Source: Enrichr library BioPlex 2017
Set type: proteins that physically interact with the named protein or belong to its complex
Resource: http://bioplex.hms.harvard.edu/

Genes (13):
- PCDHGB4 (protocadherin gamma subfamily B, 4)
- DGCR8 (DGCR8 microprocessor complex subunit)
- NIFK (nucleolar protein interacting with the FHA domain of MKI67)
- KNOP1 (lysine rich nucleolar protein 1)
- RPL37A (ribosomal protein L37a)
- RBM4 (RNA binding motif protein 4)
- PCDHGB1 (protocadherin gamma subfamily B, 1)
- PCDHA12 (protocadherin alpha 12)
- CNBP (CCHC-type zinc finger nucleic acid binding protein)
- ZNF71 (zinc finger protein 71)
- SCN3B (sodium voltage-gated channel beta subunit 3)
- RPL30 (ribosomal protein L30)
- GORASP1 (golgi reassembly stacking protein 1)

Set: CENPN
